Organism: Homo sapiens
Source: miEAA, GO Annotations indirect mature

microRNAs (71):
- hsa-let-7b-5p
- hsa-miR-1-3p
- hsa-miR-101-3p
- hsa-miR-101-5p
- hsa-miR-105-5p
- hsa-miR-10a-5p
- hsa-miR-10b-5p
- hsa-miR-124-3p
- hsa-miR-1247-5p
- hsa-miR-1260b
- hsa-miR-127-3p
- hsa-miR-1323
- hsa-miR-1343-5p
- hsa-miR-136-5p
- hsa-miR-138-5p
- hsa-miR-140-5p
- hsa-miR-145-5p
- hsa-miR-146a-5p
- hsa-miR-146b-5p
- hsa-miR-181a-5p
- hsa-miR-183-5p
- hsa-miR-191-5p
- hsa-miR-192-5p
- hsa-miR-199a-5p
- hsa-miR-206
- hsa-miR-215-5p
- hsa-miR-218-5p
- hsa-miR-27a-3p
- hsa-miR-27a-5p
- hsa-miR-3150a-3p
- hsa-miR-3175
- hsa-miR-3194-3p
- hsa-miR-328-3p
- hsa-miR-329-3p
- hsa-miR-330-3p
- hsa-miR-335-5p
- hsa-miR-338-5p
- hsa-miR-362-3p
- hsa-miR-3714
- hsa-miR-377-3p
- hsa-miR-3910
- hsa-miR-4292
- hsa-miR-4667-5p
- hsa-miR-4691-5p
- hsa-miR-4700-5p
- hsa-miR-4793-5p
- hsa-miR-487a-3p
- hsa-miR-495-3p
- hsa-miR-504-5p
- hsa-miR-506-3p
- hsa-miR-515-5p
- hsa-miR-5196-3p
- hsa-miR-519e-5p
- hsa-miR-524-5p
- hsa-miR-548o-3p
- hsa-miR-5691
- hsa-miR-582-3p
- hsa-miR-592
- hsa-miR-6763-5p
- hsa-miR-6791-5p
- hsa-miR-6792-3p
- hsa-miR-6805-3p
- hsa-miR-6825-5p
- hsa-miR-6852-5p
- hsa-miR-6878-5p
- hsa-miR-6884-3p
- hsa-miR-7153-5p
- hsa-miR-744-5p
- hsa-miR-8089
- hsa-miR-8485
- hsa-miR-939-5p

microRNA set: cellular response to heparin (GO:0071504)
